# Sodium, Dietary

Organism: Homo sapiens
Source: Harmonizome dataset CTD Gene-Chemical Interactions
Set type: chemical
Association: gene-chemical associations by manual literature curation
Measurement: association by literature curation

Genes (9):
GSTT1, CD38, KLK1, REN, GSTM1, CYP2E1, NOS3, NEDD4L, CAV1

Link: http://ctdbase.org/detail.go?type=chem&acc=D012982
